Human rhinovirus B79 3D
Homo sapiens, Enrichr library Virus-Host PPI P-HIPSTer 2020

Set type: human proteins that interact, or are predicted to interact, with a virus or viral protein
Resource: http://phipster.org/

Genes (36):
- ACTN1 (actinin alpha 1)
- APP (amyloid beta precursor protein)
- ATM (ATM serine/threonine kinase)
- BAG3 (BAG cochaperone 3)
- BRCA1 (BRCA1 DNA repair associated)
- CAND1 (cullin associated and neddylation dissociated 1)
- CD8A (CD8 subunit alpha)
- CDK2 (cyclin dependent kinase 2)
- CTNNB1 (catenin beta 1)
- CUL1 (cullin 1)
- CUL3 (cullin 3)
- EGFR (epidermal growth factor receptor)
- ELAVL1 (ELAV like RNA binding protein 1)
- ESR1 (estrogen receptor 1)
- EZR (ezrin)
- FN1 (fibronectin 1)
- GRB2 (growth factor receptor bound protein 2)
- GSK3B (glycogen synthase kinase 3 beta)
- HBM (hemoglobin subunit mu)
- HSPA4 (heat shock protein family A (Hsp70) member 4)
- KDM1A (lysine demethylase 1A)
- MSN (moesin)
- NPM1 (nucleophosmin 1)
- PLS3 (plastin 3)
- POU2F1 (POU class 2 homeobox 1)
- RAD23B (RAD23 nucleotide excision repair protein B)
- SKP1 (S-phase kinase associated protein 1)
- SQSTM1 (sequestosome 1)
- STAT3 (signal transducer and activator of transcription 3)
- SUMO2 (small ubiquitin like modifier 2)
- TAP2 (transporter 2, ATP binding cassette subfamily B member)
- TERF2 (telomeric repeat binding factor 2)
- TP53 (tumor protein p53)
- UBC (ubiquitin C)
- VCAM1 (vascular cell adhesion molecule 1)
- YWHAQ (tyrosine 3-monooxygenase/tryptophan 5-monooxygenase activation protein theta)
